Organism: Homo sapiens
Source: Enrichr library PheWeb 2019
Set type: genes mapped to variants associated with a trait
Resource: http://pheweb.sph.umich.edu/

Genes (19):
ASS1, C4orf33, CCL25, DLL1, DNM1L, EIF3E, FAM174A, FRG1, HACL1, MAN1A2, OCA2, PCDH11X, PDE4DIP, PELI1, PKP2, RSPO2, SALL1, VIPR1, ZNF136

Gene set: Hx of malignant neoplasm of oral cavity and pharynx
